Gene set: IFIT5
Species: Homo sapiens
Database: Harmonizome dataset Pathway Commons Protein-Protein Interactions
Description: interferon-induced protein with tetratricopeptide repeats 5.  (NCBI Entrez Gene Database, 24138)
Link: http://www.ncbi.nlm.nih.gov/gene/24138
Set type: interacting protein
Association: protein-protein associations from low-throughput or high-throughput protein-protein interaction data
Measurement: association by data aggregation

Genes (141):
A2M, ABO, ACTB, ACTG1, ACTN1, ACTN4, ANXA11, ANXA6, AP2B1, AP3D1, AP3S1, APOE, ARF1, ARF5, ARHGEF7, CAND1, CAPZA1, CD44, CD46, CD81, CD9, CDC37, CDC42, CDC42BPB, CDK1,
CFL1, CHMP4B, CLDN3, CLTC, CNN2, COPB1, COPZ1, CPNE1, CSE1L, CSK, DNM2, DYNC1LI1, ECSIT, ELAVL1, EML4, EPB41L2, EZR, FEN1, FLNA, FLNB, FLNC, G3BP1, GET4, HLA-A, HLA-B,
IFIT1, IFIT3, IPO7, IQGAP1, IQGAP2, ISG15, ITGA2, ITGA3, ITGA6, ITGB1, ITGB4, KIF5B, KPNB1, KRR1, LDHA, LIN28A, LONP1, LRRC57, LRRFIP1, MAGED2, MAP4, MARCKSL1, MAST1, MSN, MX1,
MYH14, MYH9, MYL12A, MYL6, MYL6B, MYO1D, NAA15, NACA, NEDD8, NRF1, PLEC, PLXNB2, PRDX2, PRPF38B, PRRC1, PSEN2, PTGFRN, RAB11A, RAB1A, RAB21, RAB5B, RAB5C, RAB7A, RAB8A, RABL6,
RAC1, RAC2, RACK1, RAD23A, RALB, RANGAP1, RDX, RHOC, RHOG, RNF32, RPRD1B, SAMHD1, SARNP, SEPTIN11, SEPTIN2, SEPTIN7, SEPTIN9, SLK, SNX2, SPTAN1, SPTBN1, SRP14, SRP54, SRP68, SRP72,
SRPK1, SRPK2, SSRP1, STX3, SUMO1, TPD52, TRAPPC3, TRIM28, UBC, USP33, VPS4B, VSNL1, WASHC2C, WASHC3, WASHC4, ZFR
